Disease: Korean hemorrhagic fever
Species: Xenopus tropicalis
Database: Alliance of Genome Resources disease annotations
Description: A hemorrhagic fever with renal syndrome that results in infection located in kidney, has material basis in Hantaan virus, which is transmitted by the eurasian field mouse, Apodemus agrarius, or has material basis in Seoul virus, which is transmitted by norwegian rat, Rattus norvegicus. The infection has symptom headache, has symptom back pain, has symptom abdominal pain, has symptom fever, has symptom chills, has symptom nausea, has symptom blurred vision, has symptom flushing of the face, has symptom redness of the eyes, has symptom rash, has symptom low blood pressure, has symptom acute shock, has symptom vascular leakage, and has symptom acute kidney failure, which can cause severe fluid overload.
Identifier: DOID:0050200
Parent terms: is a Hantavirus hemorrhagic fever with renal syndrome
Evidence codes: IEA electronic annotation

Associated genes (1):
- foxp3 (forkhead box P3): marker via orthology, IEA based on Foxp3 (Rno)
